Phenotype: increased susceptibility to induction of seizure by inducing agent
Species: Rattus norvegicus
Database: Rat Genome Database, Mammalian Phenotype annotations
Description: lower threshold to induction of seizure activity response by an agent that normally can induce uncontrolled electrical activity in the brain, producing a physical convulsion and/or minor change in physical behavior
Identifier: MP:0012349
Parent terms: is a abnormal seizure response to inducing agent
Child terms with annotated genes: increased susceptibility to pharmacologically induced seizures (1)

Genes whose perturbation gives this phenotype (2):
- Lgi1 (leucine-rich, glioma inactivated 1): PMID:22589250
- Scn1a (sodium voltage-gated channel alpha subunit 1): PMID:20410126

Further genes annotated to more specific terms (1):
- Sv2a (synaptic vesicle glycoprotein 2a)
